Organism: Homo sapiens
Source: Harmonizome dataset DisGeNET Gene-Disease Associations
Set type: disease
Association: gene-disease associations curated from genetic association studies
Measurement: genetic association by data aggregation from genome-wide association and other genetic association studies

Genes (12):
- CCR5 (C-C motif chemokine receptor 5)
- CNTN2 (contactin 2)
- CSF2 (colony stimulating factor 2)
- CXCL10 (C-X-C motif chemokine ligand 10)
- GLDN (gliomedin)
- HLA-DRB1 (major histocompatibility complex, class II, DR beta 1)
- LAMC2 (laminin subunit gamma 2)
- MAG (myelin associated glycoprotein)
- NFASC (neurofascin)
- PGM3 (phosphoglucomutase 3)
- PRR32 (proline rich 32)
- PTPN22 (protein tyrosine phosphatase non-receptor type 22)

Gene list: Multifocal Motor Neuropathy
Link: https://www.disgenet.org/browser/0/1/0/C0393847
